interleukin-28 receptor complex
Mus musculus, Gene Ontology annotations

A protein complex that binds interleukin-28 and interleukin-29. It is composed of an alpha and a beta receptor subunit (in human IFNLR1/IL28Ralpha & IL10RB) and either Interleukin-28 (IFNL2 or IFNL3) or Interleukin-29 (IFNL1).

Identifier: GO:0032002
Synonyms: IL-28 receptor complex
Parent terms: is a plasma membrane signaling receptor complex
Aspect: cellular component
Evidence codes: IEA electronic annotation; ISO sequence orthology

Genes annotated directly (3):
- Ifnl2 (interferon lambda 2): part of, ISO
- Ifnl3 (interferon lambda 3): part of, ISO
- Ifnlr1 (interferon lambda receptor 1): part of, IEA; ISO
